# valine, leucine and isoleucine degradation pathway

Organism: Rattus norvegicus
Source: Rat Genome Database Pathway Ontology annotations
Evidence codes: IDA direct assay; IEA electronic annotation; ISO sequence orthology

Those metabolic reactions involved in the degradation of valine, leucine and isoleucine - the three dietary-essential branched amino acids.

Genes annotated directly (8):
- Acad8 (acyl-CoA dehydrogenase family, member 8): ISO from SMPDB
- Bcat2 (branched chain amino acid transaminase 2): IDA PMID:11733007; IEA from KEGG
- Bckdha (branched chain keto acid dehydrogenase E1 subunit alpha): IDA PMID:19858196; IEA from KEGG; ISO from SMPDB
- Bckdk (branched chain ketoacid dehydrogenase kinase): IDA PMID:19858196
- Dbt (dihydrolipoamide branched chain transacylase E2): IDA PMID:19858196; IEA from KEGG; ISO from SMPDB
- Dld (dihydrolipoamide dehydrogenase): IDA PMID:19858196; IEA from KEGG; ISO from SMPDB
- Glud1 (glutamate dehydrogenase 1): IDA PMID:19858196
- Pc (pyruvate carboxylase): IDA PMID:19858196

Genes annotated directly: IEA from KEGG; ISO from SMPDB (26):
Pcca, Acat1, Hibch, Acadsb, Pccb, Mcee, Hsd17b10, Acadm, Aox1, Abat, Aldh2, Ivd, Echs1, Bcat1, Oxct1, Bckdhb, Acads, Acaa2, Hibadh, Mmut, Mccc1, Auh, Hmgcs2, Aldh6a1, Mccc2,
Hmgcl

Genes annotated directly: IEA from KEGG (17):
- Oxct2a (3-oxoacid CoA transferase 2A)
- Acat2 (acetyl-CoA acetyltransferase 2)
- Aldh1b1 (aldehyde dehydrogenase 1 family, member B1)
- Lao1 (L-amino acid oxidase 1)
- Ehhadh (enoyl-CoA hydratase and 3-hydroxyacyl CoA dehydrogenase)
- Aox2 (aldehyde oxidase 2)
- Hmgcs1 (3-hydroxy-3-methylglutaryl-CoA synthase 1)
- Aldh3a2 (aldehyde dehydrogenase 3 family, member A2)
- Acaa1a (acetyl-CoA acyltransferase 1A)
- Aldh7a1 (aldehyde dehydrogenase 7 family, member A1)
- Acaa1b (acetyl-Coenzyme A acyltransferase 1B)
- Hadha (hydroxyacyl-CoA dehydrogenase trifunctional multienzyme complex subunit alpha)
- Hadhb (hydroxyacyl-CoA dehydrogenase trifunctional multienzyme complex subunit beta)
- Hadh (hydroxyacyl-CoA dehydrogenase)
- Aldh9a1 (aldehyde dehydrogenase 9 family, member A1)
- Aldh1a7 (aldehyde dehydrogenase family 1, subfamily A7)
- Aldh1a1 (aldehyde dehydrogenase 1 family, member A1)

Identifier: PW:0000071
Parent terms: is a amino acid metabolic pathway (KEGG)
